X-linked Emery-Dreifuss muscular dystrophy 6
Mus musculus, Alliance of Genome Resources disease annotations

An Emery-Dreifuss muscular dystrophy that has material basis in an X-linked recessive mutation of the FHL1 gene on chromosome Xq26.3.

Identifier: DOID:0070251
Synonyms: EDMD6; Emery-Dreifuss muscular dystrophy 6; X-Linked Myopathy with Postural Muscle Atrophy; XMPMA
Parent terms: is a X-linked recessive disease; is a Emery-Dreifuss muscular dystrophy
Evidence codes: IEA electronic annotation

Associated genes (1):
- Fhl1 (four and a half LIM domains 1): implicated via orthology, IEA based on FHL1 (Hsa)
